Organism: Caenorhabditis elegans
Source: Gene Ontology annotations
Aspect: cellular component
Evidence codes: IBA biological aspect of ancestor

Genes annotated directly (3):
- cash-1 (Striatin N-terminal domain-containing protein): part of, IBA
- ccm-3 (Programmed cell death protein 10 homolog): part of, IBA
- farl-11 (DUF3402 domain-containing protein;Far11/STRP C-terminal domain-containing protein): part of, IBA

GO term: FAR/SIP/STRIPAK complex
A conserved protein phosphatase type 2A complex which contains a protein phosphatase type 2A, a protein phosphatase regulatory subunit, a striatin, an FHA domain protein and other subunits (at least six proteins). In fission yeast this complex negatively regulate the septation initiation network at the spindle pole body.
Identifier: GO:0090443
Synonyms: SIN inhibitory phosphatase (SIP) complex; SIN inhibitory phosphatase complex; SIP complex; striatin interacting phosphatase and kinase complex
Parent terms: is a protein-containing complex
